GO term: sensory perception of smell
Species: Homo sapiens
Database: Gene Ontology annotations
Description: The series of events required for an organism to receive an olfactory stimulus, convert it to a molecular signal, and recognize and characterize the signal. Olfaction involves the detection of chemical composition of an organism's ambient medium by chemoreceptors. This is a neurological process.
Identifier: GO:0007608
Synonyms: olfaction; scent perception; sense of smell; smell perception
Parent terms: is a sensory perception of chemical stimulus
Child terms with annotated genes: detection of chemical stimulus involved in sensory perception of smell (438)
Aspect: biological process
Further genes annotated only to more specific terms: 310
Evidence codes: IBA biological aspect of ancestor; IDA direct assay; IEA electronic annotation; ISS sequence or structural similarity; NAS non-traceable author statement; TAS traceable author statement

Genes annotated directly (43):
- ANO9 (anoctamin 9): involved in, IEA
- B2M (beta-2-microglobulin): involved in, IEA
- CNGB1 (cyclic nucleotide gated channel subunit beta 1): acts upstream of or within, ISS
- GFY (golgi associated olfactory signaling regulator): involved in, ISS; IEA
- GNAS (GNAS complex locus): involved in, TAS PMID:3018580
- OBP2B (odorant binding protein 2B): involved in, NAS PMID:10607840
- OMP (olfactory marker protein): involved in, TAS PMID:8790421; IEA; IBA
- OR10A3 (olfactory receptor family 10 subfamily A member 3): involved in, NAS PMID:1370859
- OR10A5 (olfactory receptor family 10 subfamily A member 5): involved in, NAS PMID:9787077
- OR10J5 (olfactory receptor family 10 subfamily J member 5): involved in, IDA PMID:25791473; IEA
- OR1C1 (olfactory receptor family 1 subfamily C member 1): involved in, NAS PMID:9119360
- OR1D2 (olfactory receptor family 1 subfamily D member 2): involved in, TAS PMID:8097991
- OR1D5 (olfactory receptor family 1 subfamily D member 5): involved in, TAS PMID:1315913
- OR1E1 (olfactory receptor family 1 subfamily E member 1): involved in, NAS PMID:1370859
- OR1Q1 (olfactory receptor family 1 subfamily Q member 1): involved in, NAS PMID:9119360
- OR2D2 (olfactory receptor family 2 subfamily D member 2): involved in, NAS PMID:9787077
- OR2M4 (olfactory receptor family 2 subfamily M member 4): involved in, NAS PMID:9119360
- OR2S2 (olfactory receptor family 2 subfamily S member 2): involved in, NAS PMID:14983052
- OR3A4P (olfactory receptor family 3 subfamily A member 4 pseudogene): involved in, NAS PMID:8004088
- OR4D1 (olfactory receptor family 4 subfamily D member 1): involved in, NAS PMID:9119360
- OR51B4 (olfactory receptor family 51 subfamily B member 4): involved in, NAS PMID:11121057
- OR51B5 (olfactory receptor family 51 subfamily B member 5): involved in, NAS PMID:11121057
- OR51B6 (olfactory receptor family 51 subfamily B member 6): involved in, NAS PMID:11121057
- OR51I1 (olfactory receptor family 51 subfamily I member 1): involved in, NAS PMID:11121057
- OR51I2 (olfactory receptor family 51 subfamily I member 2): involved in, NAS PMID:11121057
- OR51J1 (olfactory receptor family 51 subfamily J member 1): involved in, NAS PMID:11121057
- OR51M1 (olfactory receptor family 51 subfamily M member 1): involved in, NAS PMID:11121057
- OR51V1 (olfactory receptor family 51 subfamily V member 1): involved in, NAS PMID:11121057
- OR52A1 (olfactory receptor family 52 subfamily A member 1): involved in, TAS PMID:10512676
- OR52A5 (olfactory receptor family 52 subfamily A member 5): involved in, NAS PMID:11121057
- OR52D1 (olfactory receptor family 52 subfamily D member 1): involved in, NAS PMID:11121057
- OR5AC2 (olfactory receptor family 5 subfamily AC member 2): involved in, NAS PMID:10706615; IBA
- OR5F1 (olfactory receptor family 5 subfamily F member 1): involved in, NAS PMID:9787077; IBA
- OR6A2 (olfactory receptor family 6 subfamily A member 2): involved in, NAS PMID:14983052
- OR6C2 (olfactory receptor family 6 subfamily C member 2): involved in, NAS PMID:10706615
- OR6C3 (olfactory receptor family 6 subfamily C member 3): involved in, NAS PMID:10706615
- OR7A5 (olfactory receptor family 7 subfamily A member 5): involved in, NAS PMID:9119360
- OR8B8 (olfactory receptor family 8 subfamily B member 8): involved in, NAS PMID:9119360; IBA
- OR8G1 (olfactory receptor family 8 subfamily G member 1): involved in, NAS PMID:9119360; IBA
- OR8G3 (olfactory receptor family 8 subfamily G member 3 (gene/pseudogene)): involved in, NAS PMID:9119360; IBA
- SLC24A4 (solute carrier family 24 member 4): involved in, ISS; IBA; IEA
- SYT10 (synaptotagmin 10): involved in, ISS; IEA
- UBR3 (ubiquitin protein ligase E3 component n-recognin 3): involved in, ISS; IEA

Genes annotated directly: involved in, IBA (94):
OR5T2, OR8J1, OR14A16, OR5K1, OR5B21, OR14A2, OR13A1, OR5A1, OR5D13, OR9K2, OR9Q2, OR5AK2, OR10Q1, OR5T3, OR5B3, OR5H6, OR5H8, OR8G2P, OR5W2, OR6B3, OR5AL1, OR5M10, OR8J3, OR10W1, OR5L1,
OR5I1, OR5H2, OR5D14, OR5AR1, OR5P2, OR8U3, OR5D16, OR10V1, OR5B17, OR5BS1, OR8K1, OR5M9, OR8U9, OR5AS1, OR5M3, OR5K4, OR5C1, OR5H14, OR5M11, OR5AP2, OR8B12, OR8I2, OR5L2, OR11L1, OR5P3,
OR8H3, OR5T1, OR8B2, NXNL2, OR8K5, OR6B2, OR8B4, OR5AC1, OR8H2, OR8J2, OR8K3, OR5D18, OR9G4, OR14I1, OR5K3, OR5AN1, OR5M8, OR8B3, OR5M1, OR5H1, OR5B12, OR14C36, OR14L1, OR8A1, OR14J1,
OR8D4, OR14K1, OR5H15, OR8D2, OR5G3, OR5AK3P, OR5AU1, OR9I1, OR8D1, OR9Q1, OR5A2, OR5K2, OR8H1, OR8G5, OR5D3, OR5B2, OR5J2, OR8U8, OR8U1

Genes annotated directly: involved in, ISS (10):
ADCY3, BBS4, BEST2, DRD2, GNAL, MKKS, RIC8B, TAAR5, TAAR6, TAAR9
